Organism: Mus musculus
Source: Rat Genome Database disease ontology annotations
Evidence codes: IEP expression pattern

Genes annotated directly (2):
- Ifng (interferon gamma): IEP PMID:17606507
- Tnf (tumor necrosis factor): IEP PMID:17606507

Disease: relapsing polychondritis
A chondromalacia that is characterized by recurrent inflammation of cartilage and other tissues throughout the body.
Identifier: DOID:2556
Synonyms: chondromalacia, systemic; chronic atrophic polychondritis; relapsing polychondritides
Parent terms: is a autoimmune disease of musculoskeletal system; is a chondromalacia; is a primary immunodeficiency disease
